Organism: Homo sapiens
Source: DGIdb

Targets (10):
- POLH (DNA polymerase eta): DTC
- WRN (WRN RecQ like helicase): DTC
- RAPGEF4 (Rap guanine nucleotide exchange factor 4): DTC
- POLK (DNA polymerase kappa): DTC
- PLK1 (polo like kinase 1): DTC
- ATXN2 (ataxin 2): DTC
- POLI (DNA polymerase iota): DTC
- KDM4A (lysine demethylase 4A): DTC
- HSP90AA1 (heat shock protein 90 alpha family class A member 1): DTC
- USP1 (ubiquitin specific peptidase 1): DTC

Compound: SCLEROTIORIN
